Organism: Saccharomyces cerevisiae S288C
Source: Gene Ontology annotations
Aspect: biological process
Evidence codes: IBA biological aspect of ancestor; IEA electronic annotation; IMP mutant phenotype

Genes annotated directly (6):
- TUB1 (alpha-tubulin TUB1): involved in, IBA
- DBF2 (serine/threonine-protein kinase DBF2): involved in, IMP PMID:2181271; IEA
- EBP2 (Ebp2p): involved in, IMP PMID:15515129
- TUB3 (alpha-tubulin TUB3): involved in, IBA
- DBF20 (serine/threonine-protein kinase DBF20): involved in, IEA
- ESP1 (separase): involved in, IEA

Further genes annotated to more specific terms (170):
CSM1, ADY3, MTW1, TVP38, SMC1, MLH3, MHF2, HRR25, MND1, MUS81, HOP2, NUF2, RAD55, IML3, CDC14, APC2, CSE4, MSH2, MEI5, MPS2, TOP3, NBL1, MMS22, SGO1, ASK1,
RAD1, JNM1, SPO1, SHE1, ZIP2, CDC7, SCC2, MSC3, SCP160, TUB2, SPO11, DAD3, HSK3, CLB3, HHT1, KAR3, CSM2, MEC1, NUD1, REC114, SRS2, CSM4, SET1, SKP1, RFA2,
CSM3, BIR1, SAE3, RMR1, MLH2, RAD51, DSN1, DYN1, HED1, ARP10, MND2, SHS1, SPO16, SMC2, FIN1, ARP1, NIP100, RAD17, APC1, SPC19, CDC28, SKI8, REC104, MIF2, MER1,
MSC6, SEN1, MSC7, RED1, RAD54, CBF2, REC107, KRE28, DSL1, SMC4, MCK1, LDB18, MCD1, KIP3, CIN8, SPC110, TOP2, IPL1, PCH2, UBC9, RAD24, YCG1, IRC15, AFT1, BIK1,
SPO22, SLI15, SMC3, REC8, REC102, SPO12, HOP1, ECO1, SLX4, KIP1, SPC105, PDS1, MSC1, DAD4, BRN1, CDC55, CHM7, RFA1, DUO1, YHS7, PDS5, MSH5, DAD1, MCM21, RIM4,
AMA1, MMS4, SPC34, CIK1, DAM1, MAM1, HHT2, DMC1, NDC80, STU1, SRC1, MAD3, TOP1, MRE11, NSL1, NDJ1, MSH4, MAD1, YCS4, CDC5, RAD52, RDH54, MPS3, HFM1, FUN30,
SWI5, SGS1, KAP104, LRS4, RAD50, GMC2, MOB1, ASE1, CST9, CDC10, STU2, MLH1, TUB4, DAD2, RFA3, ECM11, NIS1, MHF1, ZIP1, SCC4

GO term: nuclear division
The division of a cell nucleus into two nuclei, with DNA and other nuclear contents distributed between the daughter nuclei.
Identifier: GO:0000280
Parent terms: is a organelle fission
Child terms with annotated genes: meiotic nuclear division (114); mitotic nuclear division (80)
